# nuclear pore nuclear basket

Organism: Saccharomyces cerevisiae S288C
Source: Gene Ontology annotations
Aspect: cellular component
Evidence codes: IBA biological aspect of ancestor; IDA direct assay; IEA electronic annotation

A filamentous, cage-like assembly on the nuclear face of the nuclear pore complex (NPC). In S. cerevisiae, Mlp1p and Mlp2p are two major components of the NPC nuclear basket. In vertebrates, Tpr is a major component.

Genes annotated directly (10):
- ASM4 (FG-nucleoporin ASM4): part of, IBA
- MLP1 (Mlp1p): part of, IDA PMID:24152732
- MLP2 (Mlp2p): part of, IDA PMID:24152732
- NIC96 (linker nucleoporin NIC96): part of, IDA PMID:9813081
- NSP1 (FG-nucleoporin NSP1): part of, IDA PMID:9813081
- NUP1 (FG-nucleoporin NUP1): part of, IDA PMID:10684247
- NUP2 (nucleoporin NUP2): part of, IDA PMID:10725229; IDA PMID:11425876
- NUP53 (FG-nucleoporin NUP53): part of, IDA PMID:11071914; IBA
- NUP60 (FG-nucleoporin NUP60): part of, IDA PMID:10684247; IEA
- PML39 (Pml39p): part of, IDA PMID:36857168

Identifier: GO:0044615
Parent terms: is a nuclear protein-containing complex; part of nuclear pore
